Facial shape deformation
Homo sapiens, Human Phenotype Ontology gene annotations

Identifier: HP:0011334
Synonyms: Facial shape compression
Parent terms: is a Abnormal facial shape
Child terms with annotated genes: Potter facies (14)

Genes with this phenotype in their diseases (6):
- AIP (AHR interacting HSP90 co-chaperone): Acromegaly (ORPHA:963, frequent)
- ARID2 (AT-rich interaction domain 2): Coffin-Siris syndrome 6 (OMIM:617808, 4/4)
- GPR101 (G protein-coupled receptor 101): Acromegaly (ORPHA:963, frequent)
- HIBCH (3-hydroxyisobutyryl-CoA hydrolase): Neurodegeneration due to 3-hydroxyisobutyryl-CoA hydrolase deficiency (ORPHA:88639, frequent)
- MAN2B1 (mannosidase alpha class 2B member 1): Alpha-mannosidosis, infantile form (ORPHA:309282, frequent)
- PSMC3 (proteasome 26S subunit, ATPase 3): Ebstein-Bezieau neurodevelopmental syndrome (OMIM:621539, 18/20)

Genes in whose patients this phenotype was looked for and not seen (1):
- RAB3A (RAB3A, member RAS oncogene family): Spinocerebellar ataxia 52 (OMIM:621535, 0/8)

Further genes annotated to more specific terms (14):
- ACE (angiotensin I converting enzyme)
- AGT (angiotensinogen)
- AGTR1 (angiotensin II receptor type 1)
- BNC2 (basonuclin zinc finger protein 2)
- CEP55 (centrosomal protein 55)
- FGF20 (fibroblast growth factor 20)
- GFRA1 (GDNF family receptor alpha 1)
- ITGA8 (integrin subunit alpha 8)
- NPHP3 (nephrocystin 3)
- PAX2 (paired box 2)
- PBX1 (PBX homeobox 1)
- PKHD1 (PKHD1 ciliary IPT domain containing fibrocystin/polyductin)
- REN (renin)
- UBA1 (ubiquitin like modifier activating enzyme 1)
